MOLT-16
Homo sapiens, Harmonizome dataset COSMIC Cell Line Gene Mutation Profiles

Set type: cell line
Association: gene-cell line associations by mutation of gene in cell line
Measurement: gene mutation by data aggregation

Genes (1554):
A2ML1, ABCA5, ABCA7, ABCB4, ABCC3, ABCC8, ABCG8, ABHD17A, ABHD4, ABT1, ACHE, ACP5, ACSL1, ACSS1, ACTC1, ACTG2, ADA, ADAM21, ADAM7, ADAMTS10, ADAMTS14, ADAMTS15, ADAMTSL1, ADAMTSL3, ADCY2,
ADCY4, ADCY6, ADD2, ADGRB1, ADGRD1, ADGRD2, ADGRG6, ADGRL2, ADIPOQ, ADPRS, ADRA1B, AGAP1, AGBL4, AHCTF1, AHNAK2, AHSG, AIFM1, AK3, AK7, AK9, AKAP11, AKIRIN1, AKNA, AKR1D1, AKR7L,
ALDH1L1, ALKBH4, ALOX5, ALS2, AMER3, AMIGO1, AMOTL2, ANGPTL1, ANK1, ANK3, ANKRD24, ANKRD27, ANKRD36, ANKRD36C, ANKRD44, ANKRD50, ANKS1A, ANO5, ANTXR2, ANXA13, AOX1, AP1G1, AP1M1, AP2A1, AP4B1,
AP4M1, AP5Z1, APBB1IP, APC, APOB, APOC1, APPL2, ARAP3, ARB2A, ARC, ARFGEF1, ARFGEF2, ARHGAP11B, ARHGAP22, ARHGAP24, ARHGAP25, ARHGAP6, ARHGEF10, ARHGEF10L, ARHGEF40, ARHGEF6, ARID3B, ARIH2, ARMC3, ARMC5,
ARMC6, ARNT, ARSF, ARVCF, ASAP2, ASAP3, ASB1, ASH1L, ASIC3, ATF3, ATG2B, ATM, ATN1, ATP10A, ATP10B, ATP12A, ATP2B4, ATP4A, ATP6V0A1, ATP8B2, ATXN7, ATXN7L1, AUTS2, B2M, BAMBI,
BAZ2B, BCL3, BCL6, BCO1, BDP1, BIRC7, BLNK, BMI1, BMP10, BMP6, BMPR2, BMS1, BOC, BOK, BPGM, BPTF, BRD1, BRD9, BRIP1, BRMS1L, BRSK2, BSCL2, BSN, BTBD19, BTRC,
C1QTNF9B, C2CD2, C2CD5, C3, CA14, CA5B, CACNA1A, CACNA1E, CACNA1G, CACNA1H, CACNA2D1, CACNA2D3, CACNB2, CACNG3, CADM4, CAMSAP1, CANX, CAPN5, CARD10, CARD11, CASKIN1, CASP12, CASP2, CASP5, CAVIN3,
CBFA2T2, CBFA2T3, CCDC112, CCDC117, CCDC120, CCDC124, CCDC149, CCDC157, CCDC180, CCDC34, CCDC51, CCDC60, CCDC77, CCDC81, CCDC88B, CCDC92, CCN4, CCND1, CCNL1, CD200R1, CD2AP, CD300LG, CD36, CD81, CDC42BPA,
CDC73, CDH22, CDH23, CDH3, CDH7, CDK13, CDK5RAP1, CDK8, CDNF, CDS2, CELSR2, CEMIP2, CEP162, CEP170, CEP290, CEP83, CES1, CETN3, CFAP44, CFAP46, CFAP65, CFAP73, CFAP74, CFHR4, CGN,
CGNL1, CHD8, CHMP4C, CHRM2, CHRNA3, CHRNA6, CHRNE, CHST12, CHST13, CHSY1, CHTF18, CIMIP2A, CKAP2L, CKAP5, CLASP1, CLP1, CLSTN2, CLTC, CLTCL1, CMTM1, CNOT12, CNR2, CNST, CNTFR, CNTNAP1,
CNTNAP2, CNTNAP3, COBL, COBLL1, COG4, COG5, COG8, COL11A1, COL11A2, COL14A1, COL1A1, COL20A1, COL2A1, COL4A1, COL6A1, COL6A2, COMMD9, CP, CPA1, CPAP, CPN1, CPVL, CR2, CRB1, CREB3L3,
CREG1, CRIPAK, CRISP1, CRNN, CROCC, CROT, CRTC3, CRX, CRYAA, CRYBG1, CRYL1, CSHL1, CSMD2, CSMD3, CSNK1G1, CSNK1G2, CSRNP2, CTAGE1, CTSK, CTSZ, CTTNBP2NL, CWC25, CYB5R5, CYBB, CYFIP1,
CYP11B1, CYP27C1, CYP2D6, CYP2E1, CYP4F2, CYSLTR1, CYTH2, DAAM2, DACT1, DBX1, DCAF13, DCAF6, DCHS1, DDRGK1, DDX11, DDX17, DDX24, DDX31, DDX47, DDX53, DDX54, DECR2, DELE1, DENND2A, DENND4A,
DGKQ, DHX34, DHX58, DHX8, DIDO1, DIRAS3, DIS3, DIS3L2, DLEC1, DLG5, DLGAP2, DLGAP5, DLL1, DLL4, DMBT1, DMBX1, DMRT2, DMXL1, DNAH11, DNAH12, DNAH17, DNAH3, DNAH6, DNAH7, DNAH9,
DNAI4, DNAJA3, DNAJC16, DNAJC28, DNAJC7, DND1, DOC2A, DOCK2, DOCK4, DOCK5, DOCK6, DOP1A, DOP1B, DOT1L, DPEP2, DSC1, DSCAM, DSP, DST, DTX1, DTX2, DTX3, DUOX2, DUSP11, DUSP13B,
DUXA, DVL3, DYNC1H1, DYSF, E2F8, EBPL, ECE1, ECPAS, ECSIT, EFHB, EFHD1, EHD2, EI24, EIF3E, ELAPOR1, ELF1, ELOA2, EML4, EML5, EML6, EMX2, ENPP1, ENTPD7, EOGT, EP400,
EPB42, EPG5, EPHA4, EPHB1, EPHB2, EPOR, ERBB2, ERCC6L2, ERN2, ESRP1, ESRRB, ESYT1, ETNK2, EVC2, EXD3, EXO1, EXOC3, EXOC3L1, EXOC5, EXTL1, EZR, FAM110B, FAM120AOS, FAM163B, FAM169BP,
FAM171B, FAM193B, FAM24B, FAM47C, FAM50B, FAM53C, FAT2, FAT3, FAT4, FBLN1, FBN1, FBN2, FBN3, FBRS, FBXO30, FBXO8, FCHSD1, FERMT3, FETUB, FFAR2, FGD6, FGF18, FGFR2, FHDC1, FHOD1,
FKBP1C, FLG2, FLNA, FLT4, FMN2, FN1, FN3KRP, FNBP1L, FNDC3B, FOLR1, FOXG1, FOXK1, FOXN3, FOXO3, FOXQ1, FRAS1, FREM1, FRG2C, FRMD8, FRY, FSCN2, FSCN3, FSIP1, FTHL17, FXYD4,
FYB1, FZD10, GABRB2, GABRE, GABRG2, GAD2, GALC, GALNT14, GALNT18, GANAB, GARIN6, GASK1B, GBP6, GCNT2P1, GDF3, GDI1, GDI2, GEMIN8, GFRA1, GFUS, GGN, GH2, GJC1, GLA, GLI2,
GLP2R, GLRA1, GLYR1, GNAL, GNAS, GNB2, GNB5, GNPAT, GNPTAB, GOLGA6L10, GPATCH8, GPD1L, GPR137B, GPR15, GPR158, GPR17, GPR174, GPR179, GPR180, GPR32, GPRIN1, GPSM1, GPSM2, GPX4, GRAMD2B,
GRAMD4, GRB10, GRHL3, GRIK3, GRIK5, GRIN2A, GRIP1, GRM2, GSTM2, GTF3C1, GTF3C3, GUCA1B, GUCY2F, GUSB, H2BC1, H3-3A, H6PD, HAL, HAP1, HAUS6, HCN1, HDAC1, HDAC4, HDC, HEATR5B,
HELT, HEPHL1, HERC2, HFE, HGD, HGS, HHIPL2, HIPK2, HK3, HKDC1, HMGXB4, HNF4A, HOXA2, HOXC9, HPN, HPRT1, HPX, HRH4, HS2ST1, HS3ST1, HS3ST5, HS3ST6, HS6ST1, HSF5, HSP90B1,
HSPB7, HTR2A, HTR3D, HYCC1, HYDIN, IARS1, IBA57, IBSP, ICE2, IFFO1, IFNGR1, IFT20, IFT43, IFT70A, IFT81, IGDCC4, IGFN1, IGSF3, IL11RA, IL13RA1, IL1RAP, IL2RG, IL34, ILDR2, INPP5B,
INPP5K, INSL6, INTS1, INTS10, INTS2, INTS3, INTS5, INTS9, INVS, IPO4, IPO7, IRAG1, IRF5, IRS1, IRS4, IRX4, IRX6, ISCA1, ISL1, ISYNA1, ITFG1, ITGA1, ITGA11, ITGB4, ITGB6,
ITIH2, ITIH5, ITPR1, ITPR2, ITPRID2, JAK1, JARID2, JDP2, JMJD4, JPH2, JPH3, JUP, KAT6A, KATNIP, KCNA1, KCNAB2, KCNC3, KCNE1, KCNG3, KCNH3, KCNH4, KCNH5, KCNH6, KCNJ3, KCNK18,
KCNK3, KCNMB2, KCNU1, KCTD8, KDM2A, KIAA0930, KIAA1328, KIAA1671, KIF16B, KIF17, KIF18B, KIF1A, KIF1B, KIF26B, KIF27, KIR2DL4, KIRREL1, KIRREL2, KIT, KLB, KLC4, KLF11, KLHDC8A, KLHL26, KLHL29,
KLHL38, KLHL40, KLK2, KMT2A, KMT2C, KNDC1, KNG1, KNTC1, KRT4, KRT5, KRT6C, KRT79, KRT8, KRT86, KRT9, KRTAP10-1, KY, L3MBTL1, LAMA1, LAMA5, LAMP3, LARGE1, LARP1, LARP1B, LAS1L,
LCE1C, LCTL, LENG9, LFNG, LGALS7, LGR6, LHX6, LIFR, LIG1, LIG4, LILRA6, LILRB1, LILRB2, LILRB5, LIPH, LMTK3, LNPEP, LOC81691, LOXHD1, LPAR3, LPIN3, LPO, LRATD1, LRFN1, LRG1,
LRP1, LRP1B, LRP4, LRPPRC, LRRC43, LRRC45, LRRC52, LRRN4, LTBP2, LTBP4, LTBR, LY75, LYST, MACC1, MACROD2, MAD2L1BP, MAGI2, MAN2B1, MANEAL, MAP10, MAP1B, MAP1LC3B, MAP1S, MAP2, MAP2K1,
MAP3K1, MAP3K10, MAP3K14, MAP3K21, MAP4K4, MAP9, MAPK15, MARS1, MAST1, MASTL, MATN2, MBP, MCC, MCCC2, MCM10, MDGA1, MDN1, MED12, MED14, MED25, MEF2A, MEGF11, MEGF6, MEGF8, MET,
MFSD6L, MGA, MGAM, MGAT4B, MGAT5, MGRN1, MIA2, MIA3, MICAL3, MLST8, MLYCD, MMEL1, MMP15, MMP2, MN1, MRGPRX4, MRM2, MROH2A, MRPL43, MRPL46, MS4A6A, MSH2, MSI1, MST1, MSX2,
MTBP, MTOR, MTRR, MTSS2, MTUS2, MUC12, MUC16, MUC4, MUC5AC, MUC5B, MUM1, MYCBP2, MYH10, MYH11, MYH13, MYH14, MYH6, MYH7, MYL12B, MYO15A, MYO16, MYO18A, MYO3B, MYO5A, MYO7A,
MYO7B, MYO9A, MYO9B, MYOCD, MYOD1, MYOF, MYOZ1, NAA11, NAALADL1, NACA, NACC1, NAGA, NAPRT, NAV1, NBEA, NBPF9, NCAPH, NCCRP1, NCK2, NCKAP1L, NDFIP2, NDUFV3, NEB, NEMP2, NFE2L3,
NFKBIE, NHEJ1, NHLRC2, NHSL2, NHSL3, NID2, NISCH, NKAPL, NKX2-4, NLRC3, NLRC4, NLRP11, NLRP13, NLRP6, NNT, NOAZFP, NOC3L, NOD1, NOL11, NOL9, NPAT, NPHP4, NPHS2, NPR2, NR2F2,
NR3C1, NRF1, NRXN1, NTSR2, NUBP1, NUCB1, NUDT1, NUDT16, NUFIP2, NUP155, OBSCN, OCA2, OPLAH, OPRL1, OR10H2, OR10J1, OR10T2, OR1M1, OR2A1, OR2B2, OR2L1P, OR2T33, OR4D9, OR4M2, OR4N4,
OR51I1, OR5B12, OR5B2, OR8I2, ORM2, OSBPL8, OSGIN1, OSM, OSTN, OTOF, OTOR, P2RY10, P2RY2, PARD6A, PARP4, PAX5, PAXIP1, PBX2, PBXIP1, PCBP4, PCDH10, PCDH12, PCDH15, PCDH19, PCDHA1,
PCDHA12, PCDHA13, PCDHA3, PCDHA5, PCDHA6, PCDHAC1, PCDHAC2, PCDHB1, PCDHB11, PCDHB15, PCDHB7, PCDHGA11, PCDHGA5, PCDHGA9, PCDHGB3, PCDHGB6, PCDHGC3, PCED1B, PCLO, PCM1, PCNT, PCNX1, PCNX2, PCSK1, PCSK2,
PCSK5, PCYOX1L, PDCD11, PDCD4, PDE11A, PDE12, PDE7B, PDGFRB, PDIA4, PDXDC2P-NPIPB14P, PDZRN3, PEA15, PEG3, PER2, PFAS, PGAP1, PGBD5, PHIP, PHKA2, PHKB, PHKG1, PHOX2B, PHYKPL, PIAS4, PIDD1,
PIGG, PIGN, PIK3CA, PIK3CD, PIK3CG, PIM2, PIP5K1A, PITRM1, PKD1L2, PKHD1, PKLR, PKM, PKMYT1, PKP4, PLA2G2F, PLA2G3, PLAAT3, PLCB3, PLCD1, PLCG1, PLCH2, PLEC, PLEKHA4, PLEKHB1, PLEKHG3,
PLEKHG4B, PLEKHH1, PLS3, PLXDC2, PLXNA1, PLXNA4, PLXNB3, PNLIP, PNMA3, POFUT3, POLD1, POLQ, POLR3B, POTED, POTEF, POTEJ, PPARGC1B, PPEF2, PPFIBP1, PPP1R12A, PPP1R1B, PPP2R2C, PPP2R2D, PPP2R3A, PPP4R1L,
PPP4R3A, PPP6R3, PPRC1, PRAME, PRAMEF12, PRAMEF17, PRDM10, PRDM15, PRDX4, PRELID3B, PREP, PREX1, PRF1, PRG4, PRKAR1A, PRKCA, PRKD2, PRKDC, PRKG2, PRMT2, PROC, PRPS2, PRR11, PRR12, PRR14L,
PRR23A, PRRC1, PRRG3, PRSS50, PRSS54, PRTG, PRUNE2, PRX, PSD, PSMB9, PSMC2, PSMD13, PTCD1, PTCHD3, PTEN, PTGFRN, PTN, PTOV1, PTP4A3, PTPN13, PTPN21, PTPN22, PTPRF, PTPRM, PTPRN2,
PTPRS, PXDN, PXDNL, PYCR3, PYGB, PYGM, PYGO1, PZP, RAB11FIP1, RAB17, RAB22A, RAB33B, RABEP1, RAD54L, RAI14, RANGAP1, RASD2, RASGRF1, RASGRF2, RASGRP2, RASL10A, RBM10, RBM15B, RBM19, RBM20,
RBM23, RBM42, RC3H1, RC3H2, RCSD1, RECQL4, RECQL5, RELN, REPIN1, REV3L, RFC5, RFTN1, RGL1, RGS12, RHOF, RIMBP3, RIPK4, RNF144A, RNF213, ROCK1, RP1L1, RPE65, RPGRIP1L, RPH3AL, RPL28,
RPN2, RPS6KA2, RRAGC, RRBP1, RRP1B, RSBN1L, RSPH9, RTN4R, RTN4RL2, RUNX3, RXFP1, RXRA, RYR1, RYR2, RYR3, S100A14, S100A16, S100A9, SACK1C, SACK1D, SACK1E, SALL4, SAP30BP, SART3, SCAF11,
SCAND3, SCARF1, SCN10A, SCN11A, SCN1A, SCN4A, SCN5A, SCNN1B, SCNN1D, SCP2, SCRN3, SCTR, SCUBE1, SEC14L5, SEC16A, SEC24A, SEC24D, SECISBP2L, SEMA5A, SEMA6D, SEPHS1, SEPTIN12, SEPTIN7, SERPINA2, SERPINB13,
SERPINC1, SERPINI1, SESTD1, SEZ6, SF3A2, SFI1, SFSWAP, SGIP1, SGO2, SH2B2, SH2B3, SH3BP4, SH3RF2, SH3RF3, SHANK2, SHISA5, SHROOM2, SHROOM3, SI, SIGLEC11, SIK1, SIK3, SIM1, SIMC1, SIN3A,
SIPA1L2, SIPA1L3, SIRAL2, SKIC2, SLC10A2, SLC12A5, SLC16A11, SLC16A6, SLC16A8, SLC1A6, SLC23A1, SLC24A4, SLC24A5, SLC25A18, SLC25A20, SLC25A36, SLC25A39, SLC26A9, SLC27A2, SLC35G2, SLC39A2, SLC39A7, SLC39A8, SLC45A1, SLC4A11,
SLC4A3, SLC4A8, SLC5A3, SLC66A1, SLC6A11, SLC6A18, SLC6A19, SLC9A9, SLCO2B1, SLCO4C1, SLITRK2, SLITRK4, SLITRK5, SMAD4, SMARCA2, SMARCC1, SMC6, SNPH, SNX14, SNX21, SNX29, SOBP, SOHLH2, SON, SOX14,
SOX7, SOX8, SOX9, SP1, SP2, SP4, SPAG6, SPATA13, SPATA20, SPATA22, SPATA6, SPECC1, SPEG, SPEN, SPICE1, SPPL2C, SPTBN1, SPTBN2, SPTBN5, SRC, SRF, SRGAP2, SRGAP3, SSC5D, SSH2,
ST6GALNAC5, ST6GALNAC6, STAB2, STAMBPL1, STAP2, STAT5A, STK32C, STRAP, STUB1, STX10, STX16, SULT1C3, SULT2A1, SUN1, SURF1, SUV39H1, SUZ12, SVIL, SYCE1, SYCP2, SYNC, SYNE1, SYNE2, SYNGAP1, SYT15,
TACC2, TACC3, TACSTD2, TAF1, TAF7, TAFA5, TAOK2, TARBP1, TAS2R7, TBC1D1, TBC1D19, TBC1D4, TBC1D7, TBCD, TBCK, TBX18, TBX20, TBX6, TCF12, TCHH, TDH, TDO2, TDRD6, TEAD2, TEAD4,
TECPR1, TEKT5, TENM2, TENM4, TEP1, TET3, TEX14, TEX38, TFDP3, TGFBI, TGM1, THBD, THBS2, THOP1, THSD7B, TIAM2, TIE1, TIMD4, TIMP1, TLCD5, TLE2, TLN1, TLN2, TMC7, TMEM132B,
TMEM165, TMEM212, TMEM53, TMEM72, TMEM87B, TMPRSS13, TMTC2, TMTC4, TMUB2, TNC, TNFRSF25, TNN, TNPO3, TNRC6A, TOGARAM2, TONSL, TOP3A, TP53, TPCN1, TPCN2, TPM1, TPM4, TPTE, TRAF3IP3, TRAM1L1,
TRAP1, TRIM16, TRIM5, TRIM54, TRIM61, TRIM64B, TRIM66, TRIM67, TRIML2, TRO, TRPC5, TRPV2, TRPV3, TRPV6, TRRAP, TSHR, TSHZ2, TSN, TSNAX, TSPAN32, TTBK2, TTC21B, TTC39A, TTC7B, TTK,
TTLL3, TTLL4, TTLL6, TTN, TTPAL, TTYH2, TUB, TUBA1A, TUBA3E, TUBA8, TUBB8, TUBD1, TXLNA, TXNDC15, TXNDC5, TXNRD1, UBASH3B, UBE2N, UBE2O, UBE3B, UBIAD1, UBR5, UCKL1, UFL1, UGT2A1,
UGT2B4, ULK2, ULK3, UNC80, URB1, USH1G, USP25, USP35, USP6NL, UTP14C, UXT, VANGL1, VARS2, VAV1, VCAM1, VCP, VEZF1, VEZT, VIPR2, VIT, VPS13A, VPS13B, VPS13D, VPS33A, VPS39,
VSIG10, VSTM2A, VTI1A, VWA5B1, VWA8, VWF, WAC, WDR26, WDR27, WDR37, WDR7, WDR81, WDR90, WHRN, WIF1, WNT5A, WRN, WSCD2, WT1, WWC1, WWC2, XKR7, XYLB, XYLT1, XYLT2,
YIPF1, ZBED2, ZBTB14, ZBTB16, ZBTB20, ZBTB21, ZBTB7A, ZBTB9, ZC3H12D, ZC3H13, ZCCHC9, ZDBF2, ZDHHC1, ZFAT, ZFHX4, ZFP62, ZFTRAF1, ZFYVE19, ZFYVE28, ZGPAT, ZHX1, ZHX2, ZIM2, ZIM3, ZMIZ1,
ZMIZ2, ZMYM4, ZMYM6, ZNF112, ZNF174, ZNF175, ZNF180, ZNF182, ZNF205, ZNF219, ZNF235, ZNF263, ZNF28, ZNF296, ZNF311, ZNF34, ZNF382, ZNF385B, ZNF423, ZNF468, ZNF48, ZNF480, ZNF497, ZNF507, ZNF528,
ZNF534, ZNF540, ZNF541, ZNF558, ZNF586, ZNF592, ZNF622, ZNF628, ZNF629, ZNF672, ZNF692, ZNF707, ZNF74, ZNF782, ZNF791, ZNF8, ZNF805, ZNF835, ZNF862, ZNF91, ZNFX1, ZRANB2, ZSCAN10, ZSCAN29, ZSCAN30,
ZSCAN5A, ZSCAN9, ZXDC, ZYG11B
